# Decreased total monocyte count

Organism: Homo sapiens
Source: Human Phenotype Ontology gene annotations

Abnormal decrease of absolute number of monocytes in the blood, per microlitre, compared to a reference range for a given sex and age-group.

Genes with this phenotype in their diseases (9):
- RAC2 (Rac family small GTPase 2): immunodeficiency 73b with defective neutrophil chemotaxis and lymphopenia (OMIM:618986, 2/3)
- GATA2 (GATA binding protein 2): monocytopenia with susceptibility to infections (OMIM:614172, 11/11)
- PIK3CG (phosphatidylinositol-4,5-bisphosphate 3-kinase catalytic subunit gamma): immunodeficiency 97 with autoinflammation (OMIM:619802, 2/2)
- AK2 (adenylate kinase 2): reticular dysgenesis (OMIM:267500, 8/13)
- IRF8 (interferon regulatory factor 8): immunodeficiency 32B (OMIM:226990, 1/1)
- CARD11 (caspase recruitment domain family member 11): severe combined immunodeficiency due to CARD11 deficiency (OMIM:615206, 1/1)
- FLT3LG (fms related receptor tyrosine kinase 3 ligand): immunodeficiency 125 (OMIM:620926, 1/1)
- RC3H1 (ring finger and CCCH-type domains 1): hemophagocytic lymphohistiocytosis, familial, 6 (OMIM:618998, 1/1)
- WAS (WASP actin nucleation promoting factor): X-linked severe congenital neutropenia (OMIM:300299, 4/6); X-linked severe congenital neutropenia (ORPHA:86788, very frequent)

Identifier: HP:0012312
Synonyms: Low blood monocyte number; Monocytopenia
Parent terms: is a Abnormal monocyte count
